Organism: Escherichia coli K-12
Source: Gene Ontology annotations
Aspect: biological process
Evidence codes: IMP mutant phenotype

Genes annotated directly (1):
- fadR (DNA-binding transcriptional dual regulator FadR): involved in, IMP PMID:11566998

GO term: positive regulation of fatty acid biosynthetic process
Any process that activates or increases the frequency, rate or extent of the chemical reactions and pathways resulting in the formation of fatty acids.
Identifier: GO:0045723
Synonyms: positive regulation of fatty acid anabolism; positive regulation of fatty acid biosynthesis; positive regulation of fatty acid formation; positive regulation of fatty acid synthesis; up regulation of fatty acid biosynthetic process; up-regulation of fatty acid biosynthetic process
Parent terms: is a regulation of fatty acid biosynthetic process; is a positive regulation of fatty acid metabolic process; is a positive regulation of lipid biosynthetic process
Regulates: positively regulates fatty acid biosynthetic process
